Organism: Pseudomonas aeruginosa PAO1
Source: Gene Ontology annotations
Aspect: biological process
Evidence codes: IMP mutant phenotype

Genes annotated directly (1):
- anr (transcriptional regulator Anr): involved in, IMP PMID:1787798

GO term: cyanide biosynthetic process
The chemical reactions and pathways resulting in the formation of cyanide, NC-, the anion of hydrocyanic acid. Cyanide is a potent inhibitor of respiration.
Identifier: GO:0046202
Synonyms: cyanide anabolism; cyanide biosynthesis; cyanide formation; cyanide synthesis
Parent terms: is a biosynthetic process; is a cyanide metabolic process
